Gene list: intrinsic component of mitochondrial outer membrane (GO:0031306)
Species: Saccharomyces cerevisiae
Database: YeastEnrichr library GO Cellular Component 2018
Set type: genes annotated to a Gene Ontology cellular component

Genes (24):
- ALO1 (D-arabinono-1,4-lactone oxidase)
- ATG32 (mitophagy protein ATG32)
- FIS1 (Fis1p)
- FUN14 (Fun14p)
- FZO1 (mitofusin)
- GEM1 (ERMES complex Ca(2+)-binding regulatory GTPase GEM1)
- GUT2 (glycerol-3-phosphate dehydrogenase)
- HFD1 (hexadecenal dehydrogenase)
- ISC1 (inositol phosphosphingolipid phospholipase)
- MCR1 (cytochrome-b5 reductase)
- MIM1 (Mim1p)
- MIM2 (Mim2p)
- OM14 (Om14p)
- OM45 (Om45p)
- POR1 (porin POR1)
- SAM50 (SAM complex subunit SAM50)
- TAZ1 (lysophosphatidylcholine acyltransferase)
- TOM20 (TOM complex receptor protein TOM20)
- TOM22 (Tom22p)
- TOM5 (Tom5p)
- TOM70 (protein channel TOM70)
- TOM71 (protein channel TOM71)
- UGO1 (mitofusin complex protein UGO1)
- XDJ1 (Xdj1p)
